Organism: Mus musculus
Source: Rat Genome Database disease ontology annotations
Evidence codes: IEP expression pattern; ISO sequence orthology

Genes annotated directly (14):
- Pcna (proliferating cell nuclear antigen): treatment, ISO PMID:12917765
- Gpt (glutamic pyruvic transaminase, soluble): ISO PMID:9161836
- Hmgb1 (high mobility group box 1): ISO PMID:21737101
- Hmbs (hydroxymethylbilane synthase): ISO PMID:3963818
- Abcb4 (ATP-binding cassette, sub-family B member 4): ISO from CTD PMID:22022477
- Alb (albumin): ISO PMID:9161836
- Ccl2 (C-C motif chemokine ligand 2): treatment, ISO PMID:15573249
- Lbp (lipopolysaccharide binding protein): ISO PMID:25093541
- Tlr2 (toll-like receptor 2): treatment, IEP PMID:29366780
- Adm (adrenomedullin): ISO PMID:20132852
- Irf5 (interferon regulatory factor 5): ISO PMID:21737101
- Cd14 (CD14 antigen): ISO PMID:25093541
- Ucp2 (uncoupling protein 2 (mitochondrial, proton carrier)): ISO PMID:19632092
- Cfh (complement component factor h): ISO PMID:20132852

Further genes annotated to more specific terms (15):
Add2, Ank1, Cad, Dhodh, Epb42, Gpi1, Klf1, Rnf213, Slc4a1, Slc7a7, Spta1, Sptb, Szt2, Tbx1, Umps

Disease: obstructive jaundice
A cholestasis characterized by yellowish pigmentation of the skin and sclera due to high bilirubin levels resulting from biliary tract obstruction.
Identifier: DOID:13603
Synonyms: cholestatic jaundice; cholestatic jaundice syndrome; mechanical jaundice; obstructive hyperbilirubinemia
Parent terms: is a cholestasis; is a Jaundice
Child terms with annotated genes: hereditary spherocytosis (15)
